Organism: Bos taurus
Source: Gene Ontology annotations
Aspect: molecular function
Evidence codes: IBA biological aspect of ancestor; IDA direct assay; IEA electronic annotation; ISS sequence or structural similarity

Genes annotated directly (6):
- COQ10A (coenzyme Q10A): enables, IEA
- COQ10B (coenzyme Q10B): enables, IEA
- CYTB (cytochrome b): enables, IDA PMID:15312779
- ND4 (NADH dehydrogenase subunit 4): enables, IBA
- SDHB (succinate dehydrogenase complex iron sulfur subunit B): enables, ISS
- SDHD (succinate dehydrogenase complex subunit D): enables, ISS; IBA

GO term: ubiquinone binding
Binding to ubiquinone, a quinone derivative with a tail of isoprene units.
Identifier: GO:0048039
Synonyms: coenzyme Q binding
Parent terms: is a quinone binding
